Gene list: IGR37_SKIN
Species: Homo sapiens
Database: Harmonizome dataset CCLE Cell Line Proteomics
Description: Melanoma cell line (Cancer Cell Line Encyclopedia)
Link: https://depmap.org/portal/cell_line/IGR37_SKIN
Set type: cell line
Association: gene-cell line associations by differential expression of genes across cell lines
Measurement: protein expression by mass spectrometry

Genes (320):
TUBGCP4, UCKL1, SMAD2, PRTFDC1, CLASP1, ZFAND3, TNC, PYGO2, GNG2, GPAM, LSM1, HUS1, PDCD7, IFT38, RMDN2, OTX1, SLC27A2, PDIA3, TFCP2, DAZAP1, KANK4, HLA-DRB1, CEP250, CIRBP, BRMS1,
BRK1, MMAB, FABP6, ALKBH6, PIP4K2A, LACTB, TBL3, ACTR5, FUCA2, ALPL, DCAF8L2, CCDC167, RAVER1, ZBTB24, SLC6A8, MCM10, TMEM167A, PIGO, WRAP73, UBE2I, CCDC106, WARS1, COX20, HUWE1, RAD17,
PATJ, DIABLO, HNRNPA1, EVC2, SNX29, PCMT1, PCLAF, GAB1, TLN2, DHX34, GMEB2, OSBPL2, TIMM8B, RBM7, MSANTD2, FH, MPRIP, CETN2, DDX24, SEC62, LDLRAP1, HSPA8, ACOT7, ZFTRAF1, SRPX,
ANPEP, CCNDBP1, FHIP2B, ATP6V1H, RCHY1, ZCCHC17, CIC, FGD6, TXNRD1, RXRA, ZMPSTE24, PKP4, NIFK, SACK1B, LIN7A, NFAT5, CTIF, PDHB, WNT5A, HMGA1, CLSTN1, ZCRB1, TSPAN1, FIP1L1, CHFR,
CENPF, PSMD11, MINPP1, HERPUD1, NIBAN1, ERLIN1, LAMC1, DCP2, MYO1G, MRPL19, IFI30, YWHAZ, FTH1, ISG15, THOC6, PRKCQ, UPRT, TRMT13, PLXNB1, PET100, KRT82, AFDN, EHBP1L1, NOL9, E4F1,
NSRP1, TRPS1, EPHB4, MAPDA, KIF13A, DERL2, CIT, PLEKHA3, ULK1, HLA-A, MTRF1L, PPP4R3B, PDP1, RNF17, TCP1, CORO7, POC5, APOBR, KANK2, PPP1R9A, SPATS2, ITPR3, ASNSD1, MAN1A1, ACOT11,
PRDX5, NRBP2, LIN9, NR3C2, EMC4, PEX14, VPS37C, UQCRH, UNC5B, LAMA4, KRT13, CEP131, PLEKHG3, MBD2, NR2F2, CCDC9, KANSL1, POLD3, TIMM10, PSMD2, NNT, UXS1, MSN, CDCA5, HOOK2,
NFIL3, MLF2, ZNF629, RRAGA, CTHRC1, ZNF414, SSR4, TOR1AIP1, TXN, DYNC1LI2, COL6A3, ZBTB2, TAB3, SDHB, CKMT2, ALMS1, MED13L, ISOC1, SMPD4, WIZ, ATN1, UPF1, CAMK2G, EPCAM, TNPO1,
ANTXR2, HARS1, RAB23, UBTD1, GALNT12, MKLN1, PANK3, DNAJC7, DTNBP1, AFAP1, NFE2L1, DNAJC8, STXBP2, FNDC3A, CLCN2, PARP10, TDRD3, VRK2, GNG7, GMPR, DNMT3A, NADK2, LAMTOR2, DSP, CDC37,
TMPO, MARF1, METAP1, PSMA1, CAPN1, PKHD1L1, ZCCHC8, DCD, UBFD1, RNF169, NFKB2, GGNBP2, CELF1, EYA3, SOD3, NT5C, ITIH2, NIBAN2, CLSPN, MX2, ALKBH2, CTNND1, TCERG1, FKBP10, SEC24A,
KATNAL1, MRPL17, THBS2, UMPS, PGM1, ZNF446, SFN, UBL4A, EXOSC5, ATP8B1, TNFAIP8, DVL3, UBQLN4, RGPD5, OTULINL, BOP1, DNASE2, IRAG2, TMEM126B, PRKRA, LAMA2, CASP6, WASHC5, SULT1A1, ATRAID,
ECH1, SLC3A2, NUP42, UTP14A, NFIB, ZNF282, ACSL6, MMACHC, FOXO3, KLF5, SLC29A1, KCTD9, IRF2BPL, RANBP6, TACC1, AHCTF1, UBE2E1, MCM3AP, DDX3Y, RAB18, ERC1, PEA15, CERS4, MGAT5, CBR3,
UNC119, CHCHD6, DAG1, HSPA9, CCN2, ARFIP2, HAX1, PLOD3, SPRED1, SNRPB, CSPP1, CLUH, TXNRD3, NXF1, AKTIP, MED17, NOVA1, NUP58, GSPT1, GNAQ
